Set: recessively
Species: Homo sapiens
Database: Harmonizome dataset GeneRIF Biological Term Annotations
Set type: biological term
Association: gene-biological term associations from literature-supported statements describing functions of genes
Measurement: association by literature curation

Genes (33):
- ABCC8 (ATP binding cassette subfamily C member 8)
- ACP1 (acid phosphatase 1)
- ALPL (alkaline phosphatase, biomineralization associated)
- ANO5 (anoctamin 5)
- ATR (ATR checkpoint kinase)
- BEST1 (bestrophin 1)
- BFSP2 (beaded filament structural protein 2)
- BRCA2 (BRCA2 DNA repair associated)
- CCND1 (cyclin D1)
- CFTR (CF transmembrane conductance regulator)
- COL11A2 (collagen type XI alpha 2 chain)
- COX20 (cytochrome c oxidase assembly factor COX20)
- CRB1 (crumbs cell polarity complex component 1)
- CSF3R (colony stimulating factor 3 receptor)
- CTC1 (CST telomere replication complex component 1)
- DHODH (dihydroorotate dehydrogenase (quinone))
- ERAP1 (endoplasmic reticulum aminopeptidase 1)
- GJB2 (gap junction protein beta 2)
- HMX1 (H6 family homeobox 1)
- IL36RN (interleukin 36 receptor antagonist)
- KCNJ11 (potassium inwardly rectifying channel subfamily J member 11)
- MFN2 (mitofusin 2)
- MYO6 (myosin VI)
- NAGS (N-acetylglutamate synthase)
- NEUROG3 (neurogenin 3)
- PINK1 (PTEN induced kinase 1)
- PITX3 (paired like homeodomain 3)
- PRKG2 (protein kinase cGMP-dependent 2)
- PRKN (parkin RBR E3 ubiquitin protein ligase)
- ROCK2 (Rho associated coiled-coil containing protein kinase 2)
- SYNE1 (spectrin repeat containing nuclear envelope protein 1)
- TNFRSF1B (TNF receptor superfamily member 1B)
- TSHR (thyroid stimulating hormone receptor)
